Organism: Homo sapiens
Source: Enrichr library DisGeNET
Set type: genes associated with a disease
Resource: https://www.disgenet.org

Genes (21):
- IL6 (interleukin 6)
- IL4 (interleukin 4)
- MARCKSL1 (MARCKS like 1)
- IL4R (interleukin 4 receptor)
- WLS (Wnt ligand secretion mediator)
- CXCL8 (C-X-C motif chemokine ligand 8)
- SIGLEC1 (sialic acid binding Ig like lectin 1)
- TIE1 (tyrosine kinase with immunoglobulin like and EGF like domains 1)
- ABCC1 (ATP binding cassette subfamily C member 1 (ABCC1 blood group))
- VEGFA (vascular endothelial growth factor A)
- TNFSF10 (TNF superfamily member 10)
- BCL2 (BCL2 apoptosis regulator)
- FLT4 (fms related receptor tyrosine kinase 4)
- KDR (kinase insert domain receptor)
- ABCC3 (ATP binding cassette subfamily C member 3)
- VEGFC (vascular endothelial growth factor C)
- NFKB1 (nuclear factor kappa B subunit 1)
- HGF (hepatocyte growth factor)
- FGF2 (fibroblast growth factor 2)
- PCNA (proliferating cell nuclear antigen)
- ANGPT1 (angiopoietin 1)

Set: AIDS with Kaposi's sarcoma
